# hsa-let-7a

Organism: Homo sapiens
Source: Harmonizome dataset TargetScan Predicted Conserved microRNA Targets
Set type: microRNA
Association: target gene-microRNA associations predicted using conserved miRNA seed sequences
Measurement: association by computational motif search

Genes (1063):
DDI2 ERCC6 DNA2 FIGNL2 COIL GNPTAB LRIG3 LRIG2 MAP4K3 TRIM71 HAND1 ZNF341 TGFBR1 ACVR1C THAP9 KHNYN ZNF583 ZNF322 SLC35D2 MRS2 ARHGEF38 LIN28B GDF6 CNTRL C9orf40
CPEB1 SRD5A3 APBB3 DORIP1 DVL3 C8orf58 ADAMTS8 PXT1 KCNJ11 HMGA2 MED8 BRF2 ZNF347 RPUSD3 THRSP RAMAC ADRB2 YOD1 MED28 FRAS1 DDX19A DDX19B CEMIP2 HIF1AN GJC1
SERF2 DPH3 CD200R1 MSR1 COL1A2 KCTD21 AHCTF1 UHRF2 CCNF STX3 SNX6 CASP3 TGFBR3 POLR2D TMEM234 SEMA4F ZNF197 PLA2G3 RNF170 USP12 RRM2 IGSF1 MAPK6 BRWD1 SYNC
NAP1L1 GEMIN7 MAP3K1 ZFYVE26 SMIM3 LIPT2 PALD1 ATPAF1 CCL7 SLC5A9 PLEKHG6 TRMT13 ACSL6 COL3A1 CDC34 AMT CPA4 ARHGAP28 NEK3 ACTR10 CCNJ TTC31 GALNT1 ZNF879 BEGAIN
UTRN KLHDC8B XKR8 QARS CCR7 LSM11 SFT2D3 DPP3 CDV3 TBKBP1 SCN11A SCD NGF UFM1 USP38 TNFSF9 FBXL12 IGF2BP3 OLFM4 SMUG1 ZNF202 NPHP3 PLEKHG7 COL4A6 KLHL31
FIGN SLC25A18 CEP135 SLC60A1 CLDN12 GCNT4 IL13 PLXNC1 CLP1 PAG1 FZD4 PEX11B CLCN5 TTLL4 PRMT2IP PRTG CYB561D1 FGD6 ARID3B ABCC5 E2F5 SUB1 FAS FRMD4B PRPF38B
TAF9B SEMA4C PLEKHA8 DLGAP4 SLC52A3 EDN1 ZNF473 PLXND1 POLL CCDC71L B3GNT1 SLC20A1 SLC30A6 NDST2 CTHRC1 WIPI2 SMARCAD1 TRANK1 SLC12A9 ZNF689 PDPR ABCB9 RASGRP1 KLHL6 GNG5
SLC66A1 IGF2BP2 SLC25A27 ST8SIA1 RSPO2 PIGA HDX MGAT4A CLDN16 LINGO1 SYNCRIP ZC3H3 GATM WARS2 GALE LPGAT1 SIRAL2 IRS2 CRCT1 ADAMTS15 PUDP PPP1R15B ESPL1 TXLNG NHLRC3
GPCPD1 COL14A1 XK DMD CPM TP53 IQCB1 INTS2 ZNF354A PPT2 BACE2 LIPH RNF20 DAGLA ELP1 AURKB RIOK3 OSMR PRDM2 BACH1 PTAFR ZNF280B RDX ZSWIM5 DTX2
PDE12 RANBP2 FASLG IMPG2 TMPRSS2 BZW1 SYT7 NTN1 RUFY2 FGF11 IGDCC3 IGDCC4 GALC ATP2A2 ATP8B4 SMC1A EIF4G2 DHX57 STK40 LORICRIN GAS7 ZNF566 ANKRD49 STEAP3 DNAJA2
HMGA1 NNT NME6 NKAPD1 PGRMC1 RBMS1 INTS6L MASP1 ADRB3 BZW2 HTR1E HOXD1 ATOSB LIN28A SLC10A7 FNDC3A PARD6B RNF5 RFX6 ICOS PARM1 GFOD1 NRAS ZNF200 PARP8
ADRB1 OPA3 GRID2IP KCTD17 CDH22 CEP120 ISLR HIF3A RUFY3 GXYLT1 LAMP2 SLC25A24 CDKN1A TMEM143 MDM4 KATNAL1 KMT2D GYG2 CHUK SEMA4G RGS6 SOWAHA FBXO32 MXD1 BIN3
MYO1F TRIM41 TTLL6 GAN USP24 MICAL3 WDR37 LTN1 POTEM AFF2 SLC22A23 NOL4L RGS16 NUP98 VCF1 GLRX USP32 CD86 EIF2S2 RBM38 PBX1 LCORL C3orf52 DPF2 GPR132
TRABD EEA1 STARD13 PLEKHH1 NKD1 NXT2 EDEM3 ZBTB5 SWT1 DMP1 RIMOC1 RAB11FIP4 ACTA1 SLAMF6 GIPC1 TMEM65 PIK3IP1 CYP19A1 FNIP1 CCNY FAXC ARHGEF15 DNAJC1 OSBPL3 PLEKHO1
E2F6 PLPP6 COL24A1 TGDS MARS2 FAM135A ABHD17C GDPD1 PRSS22 PBX3 SFMBT1 RTCA XRN1 OPRM1 TARBP2 MYCN ARL4D SNX16 ATG4B AVEN SLC5A6 PM20D2 STIMATE ANKRA2 GTF2I
BTBD3 EFHD2 ZNF784 AMER3 GALNT15 RBFOX2 ENTREP2 LGR4 SLC2A12 LBR ANKRD28 ERGIC1 B3GAT3 SEC14L1 ZPLD1 CANT1 CCL3 GPR156 SMAP2 SPRYD4 FOXP2 ZNF641 MAP4K4 ANKRD46 CTPS1
S100A8 PLD5 DDN SCYL3 USP6 KCTD16 AEN RBFOX1 RDH10 DCUN1D3 NME4 NDST3 SLC16A14 SLC6A1 ELF4 HABP4 TRHDE ACER3 RAG1 EPHA4 SLC31A2 CYP46A1 KLHL23 SSH1 HIC2
PHOSPHO2-KLHL23 ATXN7L2 GAREM1 DUSP1 YIPF1 RAB3GAP2 MEIS2 SLC38A9 CHSY3 GALNT2 SNAI3 CHD4 B3GNT7 SENP5 WASL CGNL1 THOC2 TMPPE ERO1A KATNBL1 PKIA CPD GOLT1B ARL6IP6 RCN1
PRKAA2 COL15A1 SENP2 CRBN CACNG4 MFSD8 KCNQ4 BEND4 BTBD9 SYT1 NIPAL4 LY75 GHR TSPEAR HBEGF GRPEL2 SBNO1 ARK2C AKAP6 GREB1 PPP2R2A ADIPOR2 NID2 SLC4A4 PMAIP1
UHRF1 IGF2BP1 NEFM SESTD1 TSC22D2 COL4A2 NTRK3 PLCXD3 TAB2 NYNRIN IGF1R THBS1 DUSP4 KLF9 IL6R SNX1 PPARGC1B SOX6 COL1A1 EEF2K STARD3NL HOXA9 ALKBH1 SLC6A15 CMTM6
GPR26 CCDC141 UTP15 NIPA1 AASS PAK1 SLF2 GK5 LMX1A AGO4 RALB FNDC3B RNF7 GABRA6 SOX13 ADAMTS5 FARP1 UBXN4 SYT2 ACVR2A SEC31B ZFYVE16 ZNF710 MLLT10 CAPN3
CPEB2 PHACTR2 NPEPL1 PDP2 KIFC2 CDC25A EGLN2 ZNF644 STRBP SNAP23 COL4A1 TIMM17B BCAP29 E2F2 RALGPS1 MEX3A IL6 ABCC10 TSPYL5 UBE2G2 POLR3D GRK3 GPAT4 CPED1 PTPRU
DLST POGZ ABL2 DCAF15 SLC16A9 SEMA3F TRMT1L HELZ IL10 TSC1 TET2 EZH1 LIMD2 SLC30A4 SLC25A4 USP44 SUCLG2 RTL9 CDCA8 CERCAM DNAAF9 PBX2 RNF44 ARHGEF7 PTPRO
CHRD POGLUT1 EOGT DENND11 ACER2 EPHA3 CBX2 BCL2L1 OLR1 AGO1 STARD9 TRPM6 GRIK2 MED6 SP8 ARRDC4 GNAT1 CEP20 SLC16A10 MBD2 STXBP5 TLNRD1 COL5A2 RNF38 RTKN
CNOT2 POU2F2 ELOVL4 ENTPD7 ULK2 HDLBP CLASP2 AKT2 COL4A5 SMARCC1 RICTOR MTUS1 LIMK2 ANGPTL2 LOXL4 CAP1 ZNF697 VPS26B AKAP19 CALN1 ARL5A SH2B3 NLK USP47 CEP85L
MOB4 PLD3 HSPE1-MOB4 NRARP RAB22A AGO3 SDK1 CDK14 KREMEN1 ZCCHC3 GOLGA7 PRR18 YPEL2 SWSAP1 UGGT1 TPP1 DYRK1A DLC1 GPR137 CTSC P2RX1 TMEM121B HTR4 VASH2 GNAL
DCUN1D2 AFDN NEXMIF MGA MEIS3 SEC14L5 RORC DYRK2 CPSF4 ETNK2 LCOR HAS2 SPINDOC CD200 CCNJL IKBKE SLC46A3 IDH2 SKIDA1 NAA30 BTG2 BRD3 SULF2 STAB2 CACFD1
IKZF2 MATCAP1 ACVR1B CCND2 VSNL1 ITGB3 TMEM135 BRWD3 FZD3 USP21 ADAMTS1 CRTAP SLC31A1 CBX5 BTF3L4 LMLN MEF2C AP1S1 COL9A3 GDAP2 ARHGAP20 PALM3 MMP11 TUSC2 PCGF3
DSG3 INO80D VAV3 PTAR1 APBA1 SNN FAM234B MDFI TMC7 LRFN4 ZNF512B TMOD2 RAB40C POC1B-GALNT4 PSORS1C2 GALNT4 MAP3K2 CACNA1I PPARGC1A ARID3A SLC9A9 TBX5 SRGAP3 RB1 PAPPA
MYRIP DZIP1 BLOC1S5 SLC37A4 SPEG PNKD CRB2 TMEM26 PANX2 STK24 YTHDF3 VGLL3 TIA1 CPEB3 CALM1 SLCO5A1 CTIF NOVA1 PLAGL2 CERS2 SULF1 NSD1 COL11A1 ZKSCAN5 LRATD2
SBK1 LOXL3 STRN FGF5 SEC24C TASOR ZNF24 TMEM41A RBMS2 SYT11 PCDH19 INPP5A GOPC KCNC1 CTNS MAPK11 PDGFB MYCL MTDH TXLNA SOCS4 STYX LDB3 SREK1 IRGQ
HOOK1 DAPK1 TRIB1 TRIB2 SMCR8 RRAGD CASKIN1 STX17 DKK3 TMPO DNAJB9 BSN AMOT ARMC8 TECPR2 ERCC4 AMMECR1L NOS1 SREK1IP1 HECTD4 PACS2 LEPROTL1 NCOA3 ARPP19 MON2
FAM43A FBXL19 UNC5A ATP7B OTUB2 DCAF8 TET3 CEBPD BCAT1 MFAP3L GABPA MARCHF9 MIB1 TSPAN2 NKIRAS2 ITGB8 PXDN ADAMTS14 RNF8 RPS6KA3 ATF7 TNFRSF1B GSG1L IGF1 DENND6A
SH3RF3 CRY2 CHST3 WNK3 ZNF275 TEAD3 SPATA2 GAB2 RRP1B ATG16L1 TTL KCNC4 SIM2 CDK6 SRGAP1 UBFD1 RAB8B LRRC10B LBH IFNLR1 CCNT2 ZNF652 ZNF81 TMED5 SMAD2
INSR CDC14B KIF1B PLXNA4 CHD7 CHD9 DUSP16 SYNJ2BP NEMP1 RAB15 CCND1 CEP164 DUSP9 SLC45A4 MIEF1 SAMTOR SECISBP2L TNFAIP3 PTP4A2 DUSP7 SLC7A14 FKBP10 RIMKLA PYGO2 SPTBN4
CDC42SE1 MOSMO CACNA1D EPB41 MLXIP ZBTB10 ITGA11 PLA2G15 DOCK3 TAOK1 FHIP2B L2HGDH MTMR12 TRIOBP C1GALT1 CPEB4 NRK YAF2 A1CF FREM2 MYCBP PTPRD HK2 KLF8 SLC8A2
PRDM1 SLC30A7 BCL7A PPTC7 NCOR1 LUC7L3 ATXN7L3 LRRC8B USP20 CCDC93 NLN MEGF11 WNT1 BLOC1S6 PHF8 SNX30 BAHD1 MTMR3 HS2ST1 HOXC11 NCOA1 CSRNP3 ZNF362 LIMD1 RASL10B
PPP1R16B SPCS3 MBTPS2 TTC39C CD276 EDA NHLRC2 LRRC20 MTPN MAPK9 SPIRE1 FOXP1 TSPAN18 FRS2 IPO9 CBFA2T3 SCN4B ZNF516 PRRX1 NEDD4L IGLON5 GABBR2 ZSWIM4 DNAL1 FBXO45
ONECUT2 HIC1 ZBTB39 APC2 TRIM67 SCRT2 HCFC2 ASPNAT NUMBL UCHL5 KIAA0930 SCN5A DICER1 DTX4 PRR14L MYO5B CUX1 PURB SOST SURF4 ETNK1 TEX261 RUNX1T1 KPNA4 CASK
DPYSL3 ATG9A NAPEPLD KCMF1 HIPK2 ACVR2B APPBP2 CBL ELK4 ATP2B4 SLC1A4 BNC2 CYTH3 C1orf21 PPARA RNMT B3GAT1 ADCY9 SMIM13 ICMT PHC3 BLTP3A VANGL2 ZNF740 ASPHD2
DIPK2B SLC4A7 PEG10 CACNA1E MNT HLF SCARA3 H2AZ2 LDLRAD4 POU2F1 MAPK1IP1L ALPK3 CNOT6L ZMAT3 PGM2L1 ANKRD12 SAP30L TOR1AIP2 CALU CHIC1 KPNA1 ARFGEF3 PCYT1B TMTC3 MOB3B
DLGAP1 FOXN3 TMEM178B EGR3 GRIN3A PITPNM3 SAMD12 VCPIP1 DCX ATXN7L3B MAP3K3 SGCD ATAD2B GNS KIAA1549 PRKAB2 ST3GAL1 SOCS7 UBN2 RIMS3 TOB2 XYLT1 NMNAT2 MGLL OTUD3
ANKFY1 AKAP5 SCUBE3 ANKRD52 ATXN1L AP4E1 MEF2D ZNF282 AAK1 KCTD10 ANKRD33B BBX MVB12B

Link: http://www.targetscan.org/cgi-bin/targetscan/vert_70/targetscan.cgi?mirg=hsa-let-7a
